Anosmia
Homo sapiens, Rat Genome Database disease ontology annotations

Complete or severe loss of the subjective sense of smell. Loss of smell may be caused by many factors such as cold, allergy, OLFACTORY NERVE DISEASES; viral RESPIRATORY TRACT INFECTIONS (e.g., COVID-19), aging and various neurological disorders (e.g., ALZHEIMER DISEASE). (MESH)

Identifier: DOID:9004147
Synonyms: hyposmia; loss of smell
Parent terms: is a Olfaction Disorders
Child terms with annotated genes: Congenital Anosmia (2)
Evidence codes: IAGP association of genotype and phenotype

Genes annotated directly (9):
- ANKRD11 (ankyrin repeat domain 11): IAGP from ClinVar PMID:25741868
- LGR4 (leucine rich repeat containing G protein-coupled receptor 4): IAGP from ClinVar PMID:25741868
- SMCHD1 (structural maintenance of chromosomes flexible hinge domain containing 1): IAGP from ClinVar PMID:28067909
- MYH7 (myosin heavy chain 7): IAGP from ClinVar PMID:12707239
- PDGFB (platelet derived growth factor subunit B): IAGP from ClinVar PMID:25741868
- MID1 (midline 1): IAGP from ClinVar PMID:17221865
- CTCF (CCCTC-binding factor): IAGP from ClinVar PMID:25741868
- FGFR1 (fibroblast growth factor receptor 1): IAGP from ClinVar
- SLC6A6 (solute carrier family 6 member 6): IAGP from ClinVar PMID:25741868

Further genes annotated to more specific terms (2):
CEP290, NDNF
